Therapeutic Target Database, clinical trial target

Drugs by highest clinical status
Phase 1: NP-G2-044 (inhibitor)

Function: Plays a role in the organization of actin filament bundles and the formation of microspikes, membrane ruffles, and stress fibers. Important for the formation of a diverse set of cell protrusions, such as filopodia, and for cell motility and migration. Organizes filamentous actin into bundles with a minimum of 4. 1:1 actin/fascin ratio.
Synonyms: Singed-like protein; SNL; HSN; FAN1; 55 kDa actin-bundling protein; 55 kDa actin bundling protein
Gene: FSCN1
Target: Fascin (FSCN1)
